Organism: Danio rerio
Source: FishEnrichr library GO Biological Process GeneRIF Predicted zscore
Set type: genes predicted for the term from their co-expression with genes already linked to it

Genes (86):
- ajuba (ajuba LIM protein)
- akt2 (AKT serine/threonine kinase 2)
- alcama (activated leukocyte cell adhesion molecule a)
- alcamb (activated leukocyte cell adhesion molecule b)
- amotl2a (angiomotin like 2a)
- arf1 (ARF GTPase 1)
- boc (BOC cell adhesion associated, oncogene regulated)
- cdh2 (cadherin 2, type 1, N-cadherin (neuronal))
- cdkn1ca (cyclin dependent kinase inhibitor 1Ca)
- cdon (cell adhesion associated, oncogene regulated)
- cemip2 (cell migration inducing hyaluronidase 2)
- col18a1a (collagen type XVIII alpha 1 chain a)
- col2a1b (collagen, type II, alpha 1b)
- col4a5 (collagen type IV alpha 5 chain)
- col4a6 (collagen, type IV, alpha 6)
- dbx1b (developing brain homeobox 1b)
- dcaf7 (ddb1 and cul4 associated factor 7)
- dla (deltaA)
- dld (deltaD)
- dtnba (dystrobrevin, beta a)
- dusp6 (dual specificity phosphatase 6)
- epha4a (eph receptor A4a)
- ephb4a (eph receptor B4a)
- ewsr1a (EWS RNA binding protein 1a)
- fbn3 (fibrillin 3)
- fgf3 (fibroblast growth factor 3)
- fgfr2 (fibroblast growth factor receptor 2)
- foxc1a (forkhead box C1a)
- frem1b (Fras1 related extracellular matrix 1b)
- fus (FUS DNA/RNA binding protein)
- fzd2 (frizzled class receptor 2)
- fzd7a (frizzled class receptor 7a)
- gata5 (GATA binding protein 5)
- gbx2 (gastrulation brain homeobox 2)
- gli2a (GLI family zinc finger 2a)
- gpc4 (glypican 4)
- gsk3ba (glycogen synthase kinase 3 beta, genome duplicate a)
- her8a (hairy-related 8a)
- hoxd4a (homeobox D4a)
- id1 (inhibitor of DNA binding 1, HLH protein)
- igf2bp1 (insulin like growth factor 2 mRNA binding protein 1)
- inppl1a (inositol polyphosphate phosphatase like 1a)
- isl2a (ISL LIM homeobox 2a)
- jam3b (junctional adhesion molecule 3b)
- lamb1a (laminin subunit beta 1a)
- ldb3a (LIM domain binding 3a)
- lrrc39 (leucine rich repeat containing 39)
- mdka (midkine a)
- mef2ca (myocyte enhancer factor 2ca)
- meis1b (Meis homeobox 1 b)
- meis3 (myeloid ecotropic viral integration site 3)
- meox1 (mesenchyme homeobox 1)
- myh10 (myosin, heavy chain 10, non-muscle)
- myo18ab (myosin XVIIIA b)
- naca (nascent polypeptide associated complex subunit alpha)
- neurog1 (neurogenin 1)
- nkx6-2 (NK6 homeobox 2)
- notch3 (notch receptor 3)
- nppa (natriuretic peptide A)
- nr2f2 (nuclear receptor subfamily 2, group F, member 2)
- otpb (orthopedia homeobox b)
- pcdh18b (protocadherin 18b)
- pitx3 (paired-like homeodomain 3)
- plod1a (procollagen-lysine, 2-oxoglutarate 5-dioxygenase 1a)
- rab11a (RAB11a, member RAS oncogene family)
- rock2a (rho-associated, coiled-coil containing protein kinase 2a)
- rpl36 (ribosomal protein L36)
- rps19 (ribosomal protein S19)
- sec31a (SEC31 homolog A, COPII coat complex component)
- six3b (SIX homeobox 3b)
- slit3 (slit homolog 3 (Drosophila))
- smad1 (SMAD family member 1)
- smo (smoothened, frizzled class receptor)
- smyd1b (SET and MYND domain containing 1b)
- sox11a (SRY-box transcription factor 11a)
- sox2 (SRY-box transcription factor 2)
- sulf1 (sulfatase 1)
- tbx20 (T-box transcription factor 20)
- tfap2a (transcription factor AP-2 alpha)
- tpm4a (tropomyosin 4a)
- vclb (vinculin b)
- wls (Wnt ligand secretion mediator)
- wnt5b (wingless-type MMTV integration site family, member 5b)
- yap1 (Yes1 associated transcriptional regulator)
- ybx1 (Y box binding protein 1)
- zeb1b (zinc finger E-box binding homeobox 1b)

Gene set: striated muscle cell differentiation (GO:0051146)
